# intermediate stratum of PSPa

Organism: Mus musculus (genes given as human orthologs)
Source: Harmonizome dataset Allen Brain Atlas Adult Mouse Brain Tissue Gene Expression Profiles
Set type: tissue
Association: gene-tissue associations by differential expression of gene across tissues
Measurement: gene expression by in situ hybridization

High expression (341):
HCRT, KRT34, NKAIN2, C3AR1, CLDN12, TENT5A, SLC12A4, PMCH, NUBPL, WFDC5, KIF16B, ADRA2A, VSIG8, SLC1A4, GPR62, NENF, UCP1, LGALS2, LY96, NAGS, GABRP, AMHR2, BDH2, NAPEPLD, MMRN1,
EPPIN-WFDC6, QRFP, ZBTB5, PIGL, FEZF1, POLDIP3, LRRC58, C4orf33, PLA2G1B, CD177, GRAMD1A, LSM1, NR5A1, DGKA, UGT1A4, BRD1, BMPER, RAB27B, ZFR, DAXX, EPO, XPC, ALK, C5, SELP,
RIPPLY2, RALB, TACR3, N4BP1, BPI, C9orf50, NR2C1, TUBAL3, ZC2HC1B, CLCF1, FFAR2, STARD6, ANKRD2, S100A13, CHAF1A, NFKB2, PLA2G12A, USP34, CMTR1, WDR41, ARMC2, RBM27, PHOSPHO2, ZNF25, LYSET,
IL17F, SYPL2, TEKTL1, ZNF519, OS9, GPR50, LCN8, ASCL2, CEP68, DOCK6, GAN, IL27RA, PITHD1, LRRC72, GTF3C2, ADGRG6, ARMC3, TAOK2, SSPN, ATP8A1, GNAI2, FOXM1, ESYT3, SEMA4F, CAMSAP1,
SSR1, STK31, CCDC68, TMED10, TXNDC17, SLC25A38, DHX57, PCSK1, BCAP29, FAM53A, COLEC11, BEX4, ZAN, ZNF112, C1orf146, LDOC1, ZMYM5, TMX1, SHD, GALR1, CRYBG2, SLC30A5, CPLANE1, PCTP, EFCAB9,
DSCAM, TRHR, TYR, FNIP2, CCDC78, PCYOX1, MBD6, TMEM183A, YOD1, EXOC7, GGA2, IL36A, LAPTM5, RPN2, ENTPD1, WASHC3, PCCA, RD3, RFX4, RDH14, NOPCHAP1, ASB4, EMC8, CNPY4, SPON2,
PRRT4, FRMPD2, OSTC, SETD1A, VAT1, ITGA10, TERB1, SSR4, MESD, ZNF202, CHRM5, SYCE3, KRT8, SUSD1, TLR9, TOX4, COL6A6, GALNS, MYG1, APOA5, CSN2, TNFRSF13C, FGL1, FXYD6, CDK18,
AAMP, FBXW10, PKP3, KIF17, SOFU1, PFDN5, PLOD2, ZCCHC3, GHR, FBXO17, RPS15, AMY2B, OTX1, RFC5, RRP7A, TRIM17, PLAC8, PLAGL1, RPS26, PEG10, PKD1L1, MSH4, ZNF655, TRO, GALNT2,
L3MBTL1, TGM5, KIF15, JAG1, CCL24, NIT2, FLT3LG, CRHR2, FRMD8, ODF4, MACO1, DDX55, TRIM39, AHCY, FCRL5, GJB3, MTTP, IFT43, KIF26A, ALDH3B1, RIMKLB, LARS2, FBXO10, PGAP1, VPS11,
EIF3H, MORC3, RBM4, F2RL2, ARAF, ALDH1B1, MAP1S, ERP29, EEF2KMT, RPS25, DNAJB8, LTB4R, GAL, PAFAH1B2, SULT2B1, ACADSB, GASK1A, ZBTB40, ITGB6, CNPY3, POLD4, DMBT1, MINAR2, ART5, LIMK1,
MKNK1, STAG3, NUCB2, ABRACL, UCHL3, ABCC9, GPR101, TRIP6, DCLRE1B, GART, PNMA8B, GPS1, ORMDL1, ANAPC5, MAPT, CTXN2, RPS23, ELL3, RHBDD2, NSG2, GPX3, YDJC, CLEC1B, TAF1A, PRMT1,
NMRK1, OXT, RNASE13, HEXIM2, MORN1, COPG1, DES, XPO6, SLC44A2, PEX3, GLO1, IFI44L, ITIH1, RABGAP1L, RPL3L, ECEL1, NEMP2, EFNA2, DLK1, CCDC116, TMBIM6, PRP4K, TBPL2, TAC3, NDFIP1,
ASAH1, CEP170, RFTN1, TXNDC5, FAIM, DNTTIP1, NTAN1, NGB, USP11, PIGY, TBXT, CDC7, TMED3, CRYBA2, C22orf23, PDIA6, KCNH6, TRNT1, EDN3, MALSU1, HAP1, RAD51B, CRELD1, NIPAL4, RBM12,
C3orf70, KDELR2, BCAM, TTLL8, GPR35, RIPK3, SHCBP1L, NTPCR, EEF1G, ARHGAP24, EXOSC7, FAIM2, NEU2, PGRMC1, HSPA13, OTP

Low expression (354):
CCNA1, ASB11, OTC, UBTD2, LRP4, PKD1L3, MFRP, GIMAP1-GIMAP5, POLL, DPPA2, NFATC4, PPARGC1B, GRAMD2A, ZNF438, TMED6, PRKD2, ZSCAN30, HK3, EPHA2, EQTN, GTSF1L, COPS9, MAN1C1, PCGF3, PLGRKT,
NUDT22, CNEP1R1, KCNK6, KIF9, OTOP1, DGKZ, FIRRM, ANKRD12, AMPD1, TBXA2R, TAF5L, CSTF1, S100A3, SPPL2C, KRT79, VWA3B, GPKOW, TPCN1, BDKRB2, ACTR6, ZNF770, ZNF274, SPECC1, POLR2G, PIGO,
PEX10, TRIM33, SH2D4A, NEDD1, DUSP12, PRPS2, GLT1D1, ZNF780B, SLC37A4, VPS36, GPCPD1, CFL2, ISG20L2, SCTR, TGM4, A4GNT, HIF1AN, SLC38A9, BZW2, KRT35, CLDN14, CENPO, C11orf86, CLEC16A, FBXO24,
C8B, EFHC1, IRAK4, SUCNR1, DLGAP3, ICE2, FAM90A1, MTRF1L, LRRIQ3, UMODL1, PLEKHG5, H3C8, GINS3, COL4A6, ATAD2, SELENOI, IL1RAPL2, KCNMB2, C16orf46, TMED5, FAM171A2, TKTL2, CFLAR, IRF4, YAE1,
CRYBG3, HARBI1, MLLT10, EPHX4, MYSM1, SCN3A, WRN, SNX17, ADGRA2, LRRC8B, PRADC1, RAB7A, CYP2R1, RNF182, KLHDC7A, SGMS2, PODN, KLF8, LRCH4, GAB3, RBPJ, NUP210L, LBR, LSR, SLC35E2B,
PRR29, ALG1, TICAM2, FXYD3, UBQLN3, KRTAP15-1, POP5, NINL, NOL10, OSM, SPRY3, HES2, INIP, MAPK14, ACKR4, SLC46A1, TMEM135, AHDC1, DIPK2A, HKDC1, CRTAM, ASCC1, VSIG10, MEX3C, TP53INP2,
SRARP, IER5, STPG3, TRIML1, COQ8A, GZMA, KCNS2, KRT82, GXYLT2, CCDC126, MXD1, OCA2, PIH1D1, FBXW7, SNIP1, PIGB, CCDC110, ABRAXAS1, LIAT1, KCTD17, MTFP1, MAN2A1, ECRG4, HYAL2, GPR18,
GARIN5B, ZNF384, OR2C1, SOAT1, CEP72, RBMX, PHEX, FCAMR, LSMEM1, COX11, CAPN1, PGBD1, SLC5A6, TOMM40, CYP2U1, TOM1L1, BRD9, RPE65, FBXO27, GFOD1, PCDHGA4, H2BC7, ACBD5, DHX38, GPBAR1,
ZNF513, CFL1, WASHC5, PPP3CC, RILP, PTPRS, SPZ1, PRRG2, MYF5, ANG, HOXC4, EGLN3, TADA1, SAXO2, SP7, NAALADL2, DIO3, PRCP, GMPPB, ACOT4, C3, CKLF, PTCHD3, STK10, SLC35D4,
RBIS, ANKLE1, FUT2, LRRC39, ABHD17A, NETO2, FOXK1, CHST14, PADI1, H2BC18, SRSF11, ZFP37, EEF1AKMT2, FBXL14, ST3GAL6, RFT1, TBX22, KHDC4, CHST15, GNA13, TNS4, IL23A, PLEKHO2, COQ6, NFIB,
TMEM154, KLHL27, UNC50, ZMYM1, SPMIP3, CA5B, SKP2, THOC1, RNASEH1, AIFM1, CCDC13, GLRX2, KIF1C, HOXD3, HPS4, POP7, EIF1AD, ADTRP, CCNY, TRIM10, NDUFAF4, MRGPRX1, TSPYL5, DPP3, CD40LG,
TRIM16, CAMK1D, LRRTM3, IL9R, GID4, OR52I2, PKN3, PUS7L, CD7, TTLL6, SLAIN2, TSEN54, TMEM132C, TTC9, DEPDC1B, ZNF282, FABP6, SMIM7, MANEA, PEX26, TCF12, SHOX2, BNIP1, TERF2, TRIM6,
C5orf63, MAPKAPK2, STAR, PAQR9, PCDHA6, TRIM8, NPLOC4, PLEKHA5, ABCA6, TFDP2, JMJD6, MCHR1, MMP8, FAAH, ZNF800, GATA6, LYG1, FGF5, LAS1L, IFNK, CYP4A11, MBD2, PDE6C, CFAP251, WDR44,
HAS1, HDX, PACSIN3, GRB14, CBLB, BSN, ACAT2, SHPK, OGFOD2, ZKSCAN5, PRSS35, LRRC52, GPRC6A, FBXL15, CFAP57, ZNF382, ARHGAP42, LATS2, TMEM273, CDKN3, MYBPHL, BMPR1B, PURB, PCDHAC2, HOXA6,
IFT46, KERA, ALOXE3, MIDEAS
